GO term: CTP biosynthetic process
Species: Homo sapiens
Database: Gene Ontology annotations
Description: The chemical reactions and pathways resulting in the formation of CTP, cytidine 5'-triphosphate.
Identifier: GO:0006241
Synonyms: CTP anabolism; CTP biosynthesis; CTP formation; CTP synthesis
Parent terms: is a nucleoside triphosphate biosynthetic process; is a pyrimidine ribonucleoside triphosphate biosynthetic process; is a pyrimidine ribonucleotide biosynthetic process; is a CTP metabolic process
Child terms with annotated genes: 'de novo' CTP biosynthetic process (5); CTP salvage (3)
Aspect: biological process
Evidence codes: IBA biological aspect of ancestor; IDA direct assay; IEA electronic annotation; IMP mutant phenotype

Genes annotated directly (2):
- CTPS1 (CTP synthase 1): involved in, IDA PMID:16179339; IMP PMID:24870241; IDA PMID:28459447; IEA; 1 more
- CTPS2 (CTP synthase 2): involved in, IDA PMID:16179339; IDA PMID:31873303; IEA; IBA

Genes annotated directly: involved in, IEA (8):
NME1, NME2, NME3, NME4, NME5, NME6, NME7, NME9

Further genes annotated to more specific terms (6):
CAD, UMPS, UCK1, UCKL1, UCK2, DHODH
